ERGIC2
Homo sapiens, miEAA, NPInter mature

microRNAs (66):
hsa-miR-624-3p, hsa-miR-548l, hsa-miR-511-5p, hsa-miR-92a-1-5p, hsa-miR-532-3p, hsa-miR-335-3p, hsa-miR-4269, hsa-miR-16-2-3p, hsa-miR-581, hsa-miR-3145-3p, hsa-miR-21-3p, hsa-miR-590-3p, hsa-miR-1266-5p, hsa-miR-338-3p, hsa-miR-126-3p, hsa-miR-4279, hsa-miR-599, hsa-miR-944, hsa-miR-4307, hsa-miR-544a, hsa-miR-500a-3p, hsa-miR-196b-3p, hsa-miR-362-3p, hsa-miR-379-3p, hsa-miR-2113,
hsa-miR-583, hsa-miR-195-3p, hsa-miR-140-3p, hsa-miR-2117, hsa-miR-656-3p, hsa-miR-32-3p, hsa-miR-92b-3p, hsa-miR-548m, hsa-miR-545-3p, hsa-miR-4288, hsa-miR-500b-5p, hsa-miR-567, hsa-miR-501-3p, hsa-miR-3163, hsa-miR-629-3p, hsa-miR-129-2-3p, hsa-miR-137-3p, hsa-miR-486-3p, hsa-miR-595, hsa-miR-371a-3p, hsa-miR-654-3p, hsa-miR-340-5p, hsa-miR-510-5p, hsa-miR-214-5p, hsa-miR-25-3p,
hsa-miR-299-3p, hsa-miR-297, hsa-miR-182-3p, hsa-miR-507, hsa-miR-33a-3p, hsa-miR-561-3p, hsa-miR-1279, hsa-miR-367-3p, hsa-miR-26a-1-3p, hsa-miR-144-3p, hsa-miR-26a-2-3p, hsa-miR-557, hsa-miR-363-3p, hsa-miR-632, hsa-miR-205-3p, hsa-miR-205-5p
